# proton-transporting two-sector ATPase complex, catalytic domain

Organism: Xenopus tropicalis
Source: Gene Ontology annotations
Aspect: cellular component
Evidence codes: IEA electronic annotation

A protein complex that forms part of a proton-transporting two-sector ATPase complex and catalyzes ATP hydrolysis or synthesis. The catalytic domain (F1, V1, or A1) comprises a hexameric catalytic core and a central stalk, and is peripherally associated with the membrane when the two-sector ATPase is assembled.

Genes annotated directly (1):
- atp6v1e1 (ATPase, H+ transporting, lysosomal 31kDa, V1 subunit E1): part of, IEA

Further genes annotated to more specific terms (11):
- atp6v1g2 (ATPase H+ transporting V1 subunit G2)
- atp6v1g1 (ATPase, H+ transporting, lysosomal 13kDa, V1 subunit G1)
- atp6v1g3 (ATPase, H+ transporting, lysosomal 13kDa, V1 subunit G3)
- atp6v1c1 (ATPase, H+ transporting, lysosomal 42kDa, V1 subunit C1)
- atp6v1b2 (ATPase, H+ transporting, lysosomal 56/58kDa, V1 subunit B2)
- atp6v1h (ATPase, H+ transporting, lysosomal 50/57kDa, V1 subunit H)
- atp6v1f (ATPase, H+ transporting, lysosomal 14kDa, V1 subunit F)
- atp6v1a (ATPase H+ transporting V1 subunit A)
- atp6v1b1 (ATPase H+ transporting V1 subunit B1)
- atp6v1al (ATPase, H+ transporting, lysosomal 70kDa, V1 subunit A like)
- atp6v1c2 (ATPase, H+ transporting, lysosomal 42kDa, V1 subunit C2)

Identifier: GO:0033178
Parent terms: is a membrane protein complex; part of proton-transporting two-sector ATPase complex
Child terms with annotated genes: proton-transporting V-type ATPase, V1 domain (11)
